# GO0046513 ceramide biosynthetic process

Organism: Mus musculus
Source: miEAA, miRWalk GO mature

microRNAs (4):
- mmu-miR-124-3p
- mmu-miR-15a-5p
- mmu-miR-122-5p
- mmu-miR-30e-5p
